# beta-sesquiphellandrene synthase activity

Organism: Arabidopsis thaliana
Source: Gene Ontology annotations
Aspect: molecular function
Evidence codes: EXP inferred from experiment; IEA electronic annotation

Catalysis of the reaction: 2-trans,6-trans-farnesyl diphosphate = beta-sesquiphellandrene + diphosphoric acid.

Genes annotated directly (1):
- AT5G44630 (Terpenoid cyclases/Protein prenyltransferases superfamily protein): enables, EXP PMID:15918888; IEA

Identifier: GO:0102887
Parent terms: is a carbon-oxygen lyase activity, acting on phosphates
